Gene set: Protein Tyrosine Phosphatase Activity (GO:0004725)
Species: Homo sapiens
Database: Enrichr library GO Molecular Function 2026
Set type: genes annotated to a Gene Ontology molecular function
Resource: http://www.geneontology.org/

Genes (84):
- CDC14B (cell division cycle 14B)
- HACD2 (3-hydroxyacyl-CoA dehydratase 2)
- EYA4 (EYA transcriptional coactivator and phosphatase 4)
- MTMR6 (myotubularin related protein 6)
- PTPRH (protein tyrosine phosphatase receptor type H)
- DUSP22 (dual specificity phosphatase 22)
- PTPN13 (protein tyrosine phosphatase non-receptor type 13)
- DUSP16 (dual specificity phosphatase 16)
- DUSP11 (dual specificity phosphatase 11)
- CDC25C (cell division cycle 25C)
- DUSP15 (dual specificity phosphatase 15)
- DUSP7 (dual specificity phosphatase 7)
- ACP4 (acid phosphatase 4)
- MTMR7 (myotubularin related protein 7)
- PTPRS (protein tyrosine phosphatase receptor type S)
- PTPRR (protein tyrosine phosphatase receptor type R)
- EPM2A (EPM2A glucan phosphatase, laforin)
- PTPN23 (protein tyrosine phosphatase non-receptor type 23)
- DUSP2 (dual specificity phosphatase 2)
- PTPRD (protein tyrosine phosphatase receptor type D)
- PTP4A1 (protein tyrosine phosphatase 4A1)
- PTPRA (protein tyrosine phosphatase receptor type A)
- PTPRF (protein tyrosine phosphatase receptor type F)
- PTPN21 (protein tyrosine phosphatase non-receptor type 21)
- PTPDC1 (protein tyrosine phosphatase domain containing 1)
- PGP (phosphoglycolate phosphatase)
- TIMM50 (translocase of inner mitochondrial membrane 50)
- PTPRB (protein tyrosine phosphatase receptor type B)
- CDC14A (cell division cycle 14A)
- PALD1 (phosphatase domain containing paladin 1)
- PTPRJ (protein tyrosine phosphatase receptor type J)
- PTPN1 (protein tyrosine phosphatase non-receptor type 1)
- DUSP6 (dual specificity phosphatase 6)
- UBASH3B (ubiquitin associated and SH3 domain containing B)
- DUSP23 (dual specificity phosphatase 23)
- PTPN14 (protein tyrosine phosphatase non-receptor type 14)
- CDC25A (cell division cycle 25A)
- EYA1 (EYA transcriptional coactivator and phosphatase 1)
- PTPN6 (protein tyrosine phosphatase non-receptor type 6)
- DUSP10 (dual specificity phosphatase 10)
- PTPN22 (protein tyrosine phosphatase non-receptor type 22)
- DUSP9 (dual specificity phosphatase 9)
- PTPN11 (protein tyrosine phosphatase non-receptor type 11)
- PTPN20 (protein tyrosine phosphatase non-receptor type 20)
- PTPRU (protein tyrosine phosphatase receptor type U)
- TPTE (transmembrane phosphatase with tensin homology)
- PTPRM (protein tyrosine phosphatase receptor type M)
- PTP4A2 (protein tyrosine phosphatase 4A2)
- PTPN5 (protein tyrosine phosphatase non-receptor type 5)
- DUSP12 (dual specificity phosphatase 12)
- PTPN3 (protein tyrosine phosphatase non-receptor type 3)
- DUSP5 (dual specificity phosphatase 5)
- PTPN2 (protein tyrosine phosphatase non-receptor type 2)
- PTPRO (protein tyrosine phosphatase receptor type O)
- DUSP8 (dual specificity phosphatase 8)
- PTP4A3 (protein tyrosine phosphatase 4A3)
- PPP2CA (protein phosphatase 2 catalytic subunit alpha)
- PTK2 (protein tyrosine kinase 2)
- PTPN7 (protein tyrosine phosphatase non-receptor type 7)
- DUSP21 (dual specificity phosphatase 21)
- DUSP3 (dual specificity phosphatase 3)
- CDC25B (cell division cycle 25B)
- EYA3 (EYA transcriptional coactivator and phosphatase 3)
- EYA2 (EYA transcriptional coactivator and phosphatase 2)
- PTPN9 (protein tyrosine phosphatase non-receptor type 9)
- TNS2 (tensin 2)
- PTPN4 (protein tyrosine phosphatase non-receptor type 4)
- DUSP4 (dual specificity phosphatase 4)
- MTMR3 (myotubularin related protein 3)
- DUSP1 (dual specificity phosphatase 1)
- PTPRZ1 (protein tyrosine phosphatase receptor type Z1)
- PTPRN2 (protein tyrosine phosphatase receptor type N2)
- PTPRC (protein tyrosine phosphatase receptor type C)
- ACP1 (acid phosphatase 1)
- DUSP18 (dual specificity phosphatase 18)
- CDKN3 (cyclin dependent kinase inhibitor 3)
- PTPRG (protein tyrosine phosphatase receptor type G)
- PTEN (phosphatase and tensin homolog)
- PTPN12 (protein tyrosine phosphatase non-receptor type 12)
- PTPRK (protein tyrosine phosphatase receptor type K)
- CDC14C (cell division cycle 14C)
- PTPRT (protein tyrosine phosphatase receptor type T)
- PTPN18 (protein tyrosine phosphatase non-receptor type 18)
- PTPRE (protein tyrosine phosphatase receptor type E)
